Organism: Homo sapiens
Source: Enrichr library HuBMAP ASCT plus B augmented w RNAseq Coexpression
Set type: marker genes of a cell type
Resource: https://hubmapconsortium.github.io/ccf-asct-reporter/

Genes (99):
- ABCA12 (ATP binding cassette subfamily A member 12)
- ADGRF4 (adhesion G protein-coupled receptor F4)
- ALDH3B2 (aldehyde dehydrogenase 3 family member B2)
- ANO1 (anoctamin 1)
- ANXA8 (annexin A8)
- ANXA8L1 (annexin A8 like 1)
- CALML3 (calmodulin like 3)
- CALML5 (calmodulin like 5)
- CD164L2 (CD164 molecule like 2)
- CDH3 (cadherin 3)
- CERS3 (ceramide synthase 3)
- CLCA2 (chloride channel accessory 2)
- COL17A1 (collagen type XVII alpha 1 chain)
- CRCT1 (cysteine rich C-terminal 1)
- CWH43 (cell wall biogenesis 43 C-terminal homolog)
- DSC3 (desmocollin 3)
- DSG1 (desmoglein 1)
- DSG3 (desmoglein 3)
- DUOX1 (dual oxidase 1)
- DUOXA1 (dual oxidase maturation factor 1)
- FAT2 (FAT atypical cadherin 2)
- FGFBP1 (fibroblast growth factor binding protein 1)
- FOXN1 (forkhead box N1)
- FXYD3 (FXYD domain containing ion transport regulator 3)
- GJB3 (gap junction protein beta 3)
- GJB4 (gap junction protein beta 4)
- GJB5 (gap junction protein beta 5)
- GPR87 (G protein-coupled receptor 87)
- GRHL3 (grainyhead like transcription factor 3)
- GSDMC (gasdermin C)
- HS3ST6 (heparan sulfate-glucosamine 3-sulfotransferase 6)
- IGFL1 (IGF like family member 1)
- IL20RB (interleukin 20 receptor subunit beta)
- IRF6 (interferon regulatory factor 6)
- ITGB4 (integrin subunit beta 4)
- ITGB6 (integrin subunit beta 6)
- IVL (involucrin)
- KLK5 (kallikrein related peptidase 5)
- KLK8 (kallikrein related peptidase 8)
- KLK9 (kallikrein related peptidase 9)
- KRT13 (keratin 13)
- KRT14 (keratin 14)
- KRT15 (keratin 15)
- KRT16 (keratin 16)
- KRT16P3 (keratin 16 pseudogene 3)
- KRT16P4 (keratin 16 pseudogene 4)
- KRT16P6 (keratin 16 pseudogene 6)
- KRT17 (keratin 17)
- KRT4 (keratin 4)
- KRT5 (keratin 5)
- KRT6A (keratin 6A)
- KRT6B (keratin 6B)
- KRT6C (keratin 6C)
- KRT78 (keratin 78)
- KRTDAP (keratinocyte differentiation associated protein)
- LAMC2 (laminin subunit gamma 2)
- LCE1C (late cornified envelope 1C)
- LCE3D (late cornified envelope 3D)
- LGALS7 (galectin 7)
- LGALS7B (galectin 7B)
- LIPK (lipase family member K)
- LY6D (lymphocyte antigen 6 family member D)
- NGFR (nerve growth factor receptor)
- NTF4 (neurotrophin 4)
- PGLYRP3 (peptidoglycan recognition protein 3)
- PGLYRP4 (peptidoglycan recognition protein 4)
- PKP1 (plakophilin 1)
- PNLIPRP3 (pancreatic lipase related protein 3)
- RNASE7 (ribonuclease A family member 7)
- RPTN (repetin)
- S100A14 (S100 calcium binding protein A14)
- S100A2 (S100 calcium binding protein A2)
- S100A7 (S100 calcium binding protein A7)
- SCEL (sciellin)
- SCNN1B (sodium channel epithelial 1 subunit beta)
- SDR16C5 (short chain dehydrogenase/reductase family 16C member 5)
- SERPINB12 (serpin family B member 12)
- SERPINB13 (serpin family B member 13)
- SERPINB3 (serpin family B member 3)
- SERPINB4 (serpin family B member 4)
- SERPINB5 (serpin family B member 5)
- SFN (stratifin)
- SLC10A6 (solute carrier family 10 member 6)
- SPINK5 (serine peptidase inhibitor Kazal type 5)
- SPRR1A (small proline rich protein 1A)
- SPRR1B (small proline rich protein 1B)
- SPRR2A (small proline rich protein 2A)
- SPRR2D (small proline rich protein 2D)
- SPRR2E (small proline rich protein 2E)
- SPRR3 (small proline rich protein 3)
- SPRR4 (small proline rich protein 4)
- SYT8 (synaptotagmin 8)
- TACSTD2 (tumor associated calcium signal transducer 2)
- TNS4 (tensin 4)
- TP53AIP1 (tumor protein p53 regulated apoptosis inducing protein 1)
- TP63 (tumor protein p63)
- TRIM29 (tripartite motif containing 29)
- WFDC5 (WAP four-disulfide core domain 5)
- ZNF750 (zinc finger protein 750)

Set: Basal (id:60)
